Organism: Mus musculus
Source: miEAA, miRWalk GO mature

microRNAs (19):
mmu-miR-541-5p mmu-miR-17-5p mmu-miR-16-5p mmu-miR-190a-5p mmu-miR-326-3p mmu-let-7b-5p mmu-miR-122-5p mmu-miR-340-5p mmu-miR-150-5p mmu-miR-93-5p mmu-miR-9-5p mmu-miR-26a-5p mmu-miR-20b-5p mmu-miR-425-5p mmu-miR-15a-5p mmu-miR-223-3p mmu-miR-124-3p mmu-miR-297a-5p mmu-miR-301b-3p

microRNA set: GO0051272 positive regulation of cellular component movement
